# Cancer stem cell, Serum

Organism: Homo sapiens
Source: CellMarker 2.0
Tissue: Serum
Condition: normal

Marker genes (4):
- CD24 (CD24 molecule): experiment (PMID 23462327)
- CD44 (CD44 molecule (IN blood group)): experiment (PMID 23462327)
- CXCR4 (C-X-C motif chemokine receptor 4): experiment (PMID 23462327)
- EPCAM (epithelial cell adhesion molecule): experiment (PMID 23462327)

Papers: The differentiation of pancreatic tumor-initiating cells by vitronectin can be blocked by cilengitide. Pancreas 2013 (PMID 23462327)
